Organism: Homo sapiens
Source: DisGeNET, all sources
Class: Disease or Syndrome

Score 0.3 or more (1):
MYRF

Score 0.1 to 0.3 (1):
TMEM258

Score below 0.1, mostly text-mined (7):
CDSN, VTN, DPP4, CTSL, IFNB1, SARS1, SARS2

Disease: ENCEPHALITIS/ENCEPHALOPATHY, MILD, WITH REVERSIBLE MYELIN VACUOLIZATION
UMLS: C4722446
